purine ribonucleoside monophosphate metabolic process
Homo sapiens, Harmonizome dataset GO Biological Process Annotations 2025

The chemical reactions and pathways involving purine ribonucleoside monophosphate, a compound consisting of a purine base linked to a ribose sugar esterified with phosphate on the sugar. (Gene Ontology, GO_0009167)

Link: http://amigo.geneontology.org/amigo/term/GO:0009167
Set type: biological process
Association: gene-biological process associations from curated gene annotations
Measurement: association by literature curation

Genes (13):
AMPD3, ADSS1, AK3, GART, AMPD2, HPRT1, GMPR2, NT5C2, AMPD1, GMPS, PFAS, AK4, ADSS2
